# rno-miR-143-5p

Organism: Rattus norvegicus
Source: miRDB v6.0
Method: targets predicted by MirTarget, scored from 50 to 100; a score above 80 is most likely real

Predicted targets, score 80 to 90 (32):
- Acsl1 (acyl-CoA synthetase long-chain family member 1)
- Akap4 (A-kinase anchoring protein 4)
- Arhgap28 (Rho GTPase activating protein 28)
- Cask (calcium/calmodulin dependent serine protein kinase)
- Cited2 (Cbp/p300 interacting transactivator with ED-rich tail 2)
- Cmpk1 (cytidine/uridine monophosphate kinase 1)
- Elavl4 (ELAV like RNA binding protein 4)
- Eqtn (equatorin)
- Gpr85 (G protein-coupled receptor 85)
- Map3k11 (mitogen-activated protein kinase kinase kinase 11)
- Map3k12 (mitogen activated protein kinase kinase kinase 12)
- Mastl (microtubule associated serine/threonine kinase-like)
- Nploc4 (NPL4 homolog, ubiquitin recognition factor)
- Omg (oligodendrocyte-myelin glycoprotein)
- Polr3g (RNA polymerase III subunit G)
- Ppp2ca (protein phosphatase 2 catalytic subunit alpha)
- Ppp6r3 (protein phosphatase 6, regulatory subunit 3)
- Prpf4b (pre-mRNA processing factor 4B)
- Rad21 (RAD21 cohesin complex component)
- Rsrp1 (arginine and serine rich protein 1)
- Scn5a (sodium voltage-gated channel alpha subunit 5)
- Slc7a2 (solute carrier family 7 member 2)
- Stmn1 (stathmin 1)
- Sult1c3 (sulfotransferase family 1C member 3)
- Sumf1 (sulfatase modifying factor 1)
- Tanc2 (tetratricopeptide repeat, ankyrin repeat and coiled-coil containing 2)
- Tfdp1 (transcription factor Dp-1)
- Tmx4 (thioredoxin-related transmembrane protein 4)
- Tspyl1 (TSPY-like 1)
- Usp8 (ubiquitin specific peptidase 8)
- Vsnl1 (visinin-like 1)
- Wfdc3 (WAP four-disulfide core domain 3)

Predicted targets, score 90 to 100 (9):
Arid4b, Bach2, Ctsrl1, Emc2, Map3k2, Mier3, Nell2, Ppm1k, Rhoq
